# positive regulation of osteoblast differentiation

Organism: Danio rerio
Source: Gene Ontology annotations
Aspect: biological process
Evidence codes: IBA biological aspect of ancestor; IEA electronic annotation; ISS sequence or structural similarity

Any process that activates or increases the frequency, rate or extent of osteoblast differentiation.

Genes annotated directly (5):
- runx1 (RUNX family transcription factor 1): involved in, IEA
- scube3 (signal peptide, CUB domain, EGF-like 3): involved in, IEA
- runx2b (RUNX family transcription factor 2b): involved in, IEA
- gdf10a (growth differentiation factor 10a): involved in, IBA
- atraid (all-trans retinoic acid induced differentiation factor): involved in, ISS; IBA

Identifier: GO:0045669
Synonyms: up regulation of osteoblast differentiation; up-regulation of osteoblast differentiation; upregulation of osteoblast differentiation
Parent terms: is a positive regulation of cell differentiation; is a regulation of osteoblast differentiation
Regulates: positively regulates osteoblast differentiation
